Panel: Mendeliome (part 4 of 24)
Species: Homo sapiens
Database: PanelApp Australia gene panels (green: diagnostic grade; amber: borderline; red: low evidence)
Description: This panel was developed and is maintained by VCGS, and contains genes currently associated with Mendelian gene disorders. This excludes genes listed in the Incidentalome. It is a consensus panel used by RMH.

Genes on the panel, continued:
- FBN2: green, (both monoallelic and biallelic; Contractural arachnodactyly, congenital 121050; Macular degeneration, early-onset 616118) PMID:19473076 PMID:11068201
- FAM177A1 (family with sequence similarity 177 member A1): green, (biallelic; Neurodevelopmental disorder with white matter abnormalities and gait disturbance, MIM# 621152)
- CCDC66: red, (monoallelic; myopia MONDO:0001384, CCDC66-related)
- EPB41L1: red, (monoallelic; Mental retardation, autosomal dominant 11, MIM# 614257) PMID:21376300 PMID:26539891
- FGD5: amber, (monoallelic; Congenital heart disease - MONDO:0005453, FGD5-related) PMID:41574350 PMID:41199744
- TRAPPC11: green, (biallelic; Muscular dystrophy, limb-girdle, autosomal recessive 18, MIM# 615356) PMID:23830518 PMID:26322222
- SUPT6H: amber, (monoallelic; Neurodevelopmental disorder, MONDO:0700092, SUPT6H-related) PMID:41864309
- PANK4: amber, (monoallelic; Cataract 49, MIM# 619593; Congenital posterior cataract) PMID:30585370
- AKR1D1: green, (biallelic; Bile acid synthesis defect, congenital, 2, MIM# 235555) PMID:12970144 PMID:20522910
- NDUFA2: green, (biallelic; Mitochondrial complex I deficiency, nuclear type 13 - MIM#618235) PMID:28857146 PMID:32154054
- ABHD16A: green, (biallelic; Spastic paraplegia 86, autosomal recessive, MIM# 619735; Intellectual Disability)
- HMGCL: green, (biallelic; HMG-CoA lyase deficiency, MIM# 246450) PMID:8617516
- NDN: red, (monoallelic; Prader-Willi syndrome, MIM# 176270)
- COX20: green, (biallelic; Mitochondrial complex IV deficiency, nuclear type 11, MIM#619054) PMID:24202787 PMID:31079202
- POLD2: amber, (biallelic; Non-severe combined immunodeficiency due to polymerase delta deficiency MONDO:0800145) PMID:31449058 PMID:36528861
- MMP20: green, (biallelic; Amelogenesis imperfecta, type IIA2 MIM#612529) PMID:15744043 PMID:33600052
- VPS45: green, (biallelic; Neutropaenia, severe congenital, 5, autosomal recessive, MIM# 615285) PMID:23738510 PMID:23599270
- ODAD1 (outer dynein arm docking complex subunit 1): green, (biallelic; Ciliary dyskinesia, primary, 20, MIM# 615067) PMID:23261303 PMID:23261302
- PLEKHN1: red, (biallelic; Hereditary sensory and autonomic neuropathy, MONDO:0015364, PLEKHN1-related) PMID:33884296
- NKAP: green, (x-linked; intellectual developmental disorder, X-linked, syndromic, Hackmann-Di Donato type, MONDO:0026733, MIM#301039) PMID:26358559 PMID:26350204
- ECEL1: green, (biallelic; Arthrogryposis, distal, type 5D, MIM# 615065) PMID:23261301 PMID:23236030
- BCS1L: green, (biallelic; Bjornstad syndrome MIM#262000; GRACILE syndrome, MIM#603358) PMID:26563427 PMID:24172246
- OPLAH (5-oxoprolinase, ATP-hydrolysing): amber, (biallelic; 5-oxoprolinase deficiency MIM#260005; Disorders of the gamma-glutamyl cycle) PMID:27604308 PMID:27477828
- FSHR: green, (both monoallelic and biallelic; Ovarian dysgenesis 1 MONDO:0024463; Ovarian hyperstimulation syndrome MONDO:0011972) PMID:16630814 PMID:7553856
- NDUFS1: green, (biallelic; Mitochondrial complex I deficiency, nuclear type 5 - MIM#618226) PMID:33751534 PMID:24952175
- CNTN2: green, (biallelic; Epilepsy, MONDO:0015653, CNTN2-related) PMID:23518707 PMID:34120799
- IFIH1: green, (both monoallelic and biallelic (but biallelic mutations cause a more severe disease form); Aicardi-Goutieres syndrome 7, MIM#615846; Early-onset Inflammatory Bowel Disease) PMID:24686847 PMID:34185153
- PUS10: red, (unknown)
- RPL4: red, (monoallelic; Diamond Blackfan anaemia, MONDO:0015253, RPL4-related) PMID:30213830
- B3GLCT: green, (biallelic; Peters-plus syndrome, MIM#261540) PMID:18798333 PMID:19796186
- MCTS1: green, (x-linked; Immunodeficiency 118, mycobacteriosis, MIM#	301115) PMID:37875108
- LAMTOR2: amber, (biallelic; Immunodeficiency due to defect in MAPBP-interacting protein, MIM# 610798) PMID:17195838 PMID:24092934
- TIA1: amber, (both monoallelic and biallelic (but biallelic mutations cause a more severe disease form); Amyotrophic lateral sclerosis 26 with or without frontotemporal dementia, MIM# 619133; Welander distal myopathy (MIM#604454)) PMID:29235362 PMID:29886022
- ZNF462: green, (monoallelic; Weiss-Kruszka syndrome, MIM#618619) PMID:28513610 PMID:31361404
- PRX (periaxin): green, (biallelic; Charcot-Marie-Tooth disease type 4 MONDO:0018995; Cataract, MONDO:0005129, PRX-related) PMID:27081207 PMID:36161833
- NUP88: green, (biallelic; Fetal akinesia deformation sequence 4, MIM# 618393) PMID:30543681
- MYOM1: amber, (monoallelic; Dilated cardiomyopathy, MONDO:0005021, MYOM1-related; Hypertrophic cardiomyopathy, MONDO:0005045) PMID:27600940 PMID:26656175
- TSEN54: green, (biallelic; Pontocerebellar hypoplasia type 2A 277470; Pontocerebellar hypoplasia type 4 225753) PMID:24938831 PMID:41825724
- GUF1: red, (biallelic; Epileptic encephalopathy, early infantile, 40, MIM#	617065) PMID:26486472
- CPLANE2: green, (biallelic; Ciliopathy, MONDO:0005308, RSG1-related) PMID:40593758
- DAG1: green, (biallelic; Muscular dystrophy-dystroglycanopathy (congenital with brain and eye anomalies), type A, 9; Muscular dystrophy-dystroglycanopathy (limb-girdle), type C, 9, 6138) PMID:29337005 PMID:25503980
- SCUBE3: green, (biallelic; Short stature, facial dysmorphism, and skeletal anomalies with or without cardiac anomalies, MIM# 619184; Short stature) PMID:33308444
- TULP1: green, (biallelic; Retinitis pigmentosa 14 M(MIM#600132); Leber congenital amaurosis 15, MIM# 613843) PMID:17620573 PMID:27440997
- DMD: green, (x-linked; Becker muscular dystrophy MIM@300376 XLR; Cardiomyopathy, dilated, 3B MIM#302045 XL) PMID:20301298
- SMAD9: green, (monoallelic; Pulmonary hypertension, primary, 2 MIM#615342) PMID:29844917 PMID:21920918
- ACTN2: green, (monoallelic; Myopathy, distal, 6, adult onset MIM#618655; Cardiomyopathy, hypertrophic, 23, with or without LVNC MIM#612158) PMID:27287556
- AGTR1: green, (biallelic; Renal tubular dysgenesis, MIM# 267430) PMID:16116425
- KAT6B: green, (monoallelic; SBBYSS syndrome MIM#603736; Genitopatellar syndrome MIM#606170) PMID:22715153 PMID:32424177
- CBY1: green, (biallelic; Joubert syndrome, MONDO:0018772, CBY1-related) PMID:33131181 PMID:25103236
- RPGR: green, (x-linked; Retinitis pigmentosa 3 (MIM#300029)) PMID:19815619 PMID:31775781
- NPPC: red, (monoallelic; short stature and non-specific skeletal anomalies - MONDO#0014551) PMID:28661490 PMID:32528716
- PODXL: green, (both monoallelic and biallelic; Nephrotic syndrome, MONDO:0005377, PODXL-related) PMID:30523047 PMID:29244787
- TRIO: green, (monoallelic; Mental retardation, autosomal dominant 44, MIM# 617061) PMID:26721934 PMID:32109419
- PNPLA1: green, (biallelic; Ichthyosis, congenital, autosomal recessive 10, MIM# 615024) PMID:22246504 PMID:24344921
- MEIOB: green, (biallelic; Spermatogenic failure 22 MIM#617706; Premature ovarian failure 23, MIM# 620686) PMID:34794894 PMID:24068956
- SLC20A2: green, (both monoallelic and biallelic (but biallelic mutations cause a more severe disease form); Basal ganglia calcification, idiopathic, 1, MIM# 213600; ?hereditary multiple exostoses) PMID:22327515 PMID:23334463
- IYD (iodotyrosine deiodinase): green, (biallelic; Thyroid dyshormonogenesis 4, MIM# 274800) PMID:18434651 PMID:18434651
- NKAPL: amber, (monoallelic; Spermatogenic failure, MONDO:0004983, NKAPL-related) PMID:39824811
- EFTUD2: green, (monoallelic; Mandibulofacial dysostosis, Guion-Almeida type, MIM# 610536; Mandibulofacial dysostosis-microcephaly syndrome MONDO:0012516) PMID:22305528 PMID:23188108
- NDUFAF2 (NADH:ubiquinone oxidoreductase complex assembly factor 2): green, (biallelic; Mitochondrial complex I deficiency, nuclear type 10 - MIM#618233) PMID:33528536 PMID:34364746
- CSNK2B (casein kinase 2 beta): green, (monoallelic; Poirier-Bienvenu neurodevelopmental syndrome , MIM#618732; Craniodigital syndrome-intellectual disability syndrome MONDO:0015463) PMID:28585349 PMID:28762608
- PLOD3: green, (biallelic; Lysyl hydroxylase 3 deficiency, MIM#612394; Bone fragility with contractures, arterial rupture, and deafness (BCARD syndrome) MONDO:0012892) PMID:18834968 PMID:31129566
- HIRA: green, (monoallelic; Neurodevelopmental disorder, MONDO:0700092, HIRA-related) PMID:33417013 PMID:28135719
- CEP41: green, (biallelic; Joubert syndrome 15, MIM# 614464) PMID:22246503
- LNPK: green, (biallelic; Neurodevelopmental disorder with epilepsy and hypoplasia of the corpus callosum, MIM# 618090) PMID:30032983
- COL4A3: green, (both monoallelic and biallelic; Alport syndrome 2, autosomal recessive, MIM# 203780; Alport syndrome 3, autosomal dominant, MIM# 104200)
- KDM7A: red, (monoallelic; Cerebral palsy MONDO:0006497, KDM7A-related) PMID:25666757
- AXIN2 (axin 2): green, (monoallelic; Oligodontia-colorectal cancer syndrome, MIM# 608615)
- KIAA0825: green, (biallelic; Polydactyly, postaxial, type A10, MIM#	618498) PMID:32147526 PMID:30982135
- G6PC2: red, (unknown)
- ARID1A: green, (monoallelic; Coffin-Siris syndrome 2 (MIM#614607)) PMID:23929686 PMID:22426308
- MSN: green, (x-linked; Immunodeficiency 50, MIM# 300988) PMID:27405666
- TRIM49: amber, (biallelic; retinitis pigmentosa MONDO:0019200) PMID:40956390
- HERC1: green, (biallelic; Macrocephaly, dysmorphic facies, and psychomotor retardation, MIM# 617011) PMID:28323226 PMID:27108999
- SRPX2: red, (x-linked; Rolandic epilepsy, mental retardation, and speech dyspraxia, MIM# 300643) PMID:16497722 PMID:23933820
- PURA: green, (monoallelic; Neurodevelopmental disorder with neonatal respiratory insufficiency, hypotonia, and feeding difficulties (OMIM 616158)) PMID:25439098 PMID:25342064
- STAG1 (STAG1 cohesin complex component): green, (monoallelic; Mental retardation, autosomal dominant 47, MIM# 617635) PMID:28119487 PMID:34440290
- TMEM53: green, (biallelic; Primary bone dysplasia MONDO:0018230, TMEM53-related; Sclerosing bone disorder, macrocephaly, impaired vision, short stature)
- CDH15: red, (monoallelic; Mental retardation, autosomal dominant 3, MIM#612580) PMID:19012874 PMID:12052883
- REPS2 (RALBP1 associated Eps domain containing 2): amber, (x-linked; complex neurodevelopmental disorder MONDO:0100038; Cerebral palsy HP:0100021)
- SGCG: green, (biallelic; Muscular dystrophy, limb-girdle, autosomal recessive 5 MIM#253700; autosomal recessive limb-girdle muscular dystrophy MONDO:0015152) PMID:18285821 PMID:8923014
- PLXNB2: green, (biallelic; Syndromic disease MONDO:0002254, PLXNB2 -related)
- MT-CO1: green, (mitochondrial; Mitochondrial respiratory chain complex deficiency, MONDO:0000066, MT-CO1-related) PMID:30743023 PMID:39460813
- CSMD3 (CUB and Sushi multiple domains 3): green, (biallelic; Epilepsy, MONDO:0005027, CSMD3-related)
- NFKBID: red, (unknown) PMID:26973645 PMID:25347393
- IQSEC1 (IQ motif and Sec7 domain ArfGEF 1): green, (biallelic; Intellectual developmental disorder with short stature and behavioral abnormalities, MIM#	618687) PMID:31607425
- TREM2: green, (biallelic; Polycystic lipomembranous osteodysplasia with sclerosing leukoencephalopathy 2, MIM# 618193; {Alzhieimer disease 17, susceptibility to}, MIM# 615080) PMID:12080485 PMID:15883308
- TXNIP: amber, (biallelic; Metabolic disease MONDO:0005066, TXNIP-related) PMID:41116060 PMID:30755400
- HOXA11: amber, (monoallelic; Radioulnar synostosis with amegakaryocytic thrombocytopenia 1, MIM# 605432) PMID:11101832 PMID:16765069
- C18orf32: red, (biallelic; Neurodevelopmental disorder (MONDO:0700092), C18orf32-related)
- KLHDC8B: red, (unknown; {Hodgkin lymphoma, susceptibility to} 236000)
- NR2F1: green, (monoallelic; Bosch-Boonstra-Schaaf optic atrophy syndrome, MIM# 615722) PMID:32275123
- DDX11: green, (biallelic; Warsaw breakage syndrome, MONDO:0013252)
- ACP4: green, (biallelic; Amelogenesis imperfecta, type IJ MIM#617297) PMID:28513613 PMID:27843125
- ALOX12: red, (unknown)
- CYP17A1: green, (biallelic; 17-alpha-hydroxylase/17,20-lyase deficiency, MIM# 202110) PMID:2843762 PMID:14671162
- NFATC2: amber, (biallelic; Skeletal system disorder MONDO:0005172; Lymphoproliferative syndrome, MONDO:0016537, NFATC2-related) PMID:35789258 PMID:38427060
- ADSS1: green, (biallelic; Myopathy, distal, 5, MIM#617030) PMID:26506222
- INPP4A: green, (biallelic; Neurodevelopmental disorder with growth impairment, quadriparesis, and poor or absent speech, MIM# 621354) PMID:31978615 PMID:31938306
- TLR1: red, (unknown; Leprosy, protection against} {Leprosy, susceptibility to, 5} MIM#613223)
- NDUFA12: green, (biallelic; Mitochondrial complex I deficiency, nuclear type 23 618244) PMID:21617257 PMID:33715266
- REC114: green, (biallelic; Female infertility; Oocyte maturation defect 10, MIM# 619176) PMID:30388401 PMID:31704776
- TMTC2: red, (both monoallelic and biallelic; Deafness, autosomal recessive 122, MIM# 620714) PMID:29671961 PMID:27311106
- MMUT: green, (biallelic; Methylmalonic aciduria, mut(0) type, MIM# 251000) PMID:1977311 PMID:11528502
- OGDHL: green, (biallelic; Yoon-Bellen neurodevelopmental syndrome, MIM# 619701; Neurodevelopmental disorder featuring epilepsy, hearing loss, visual impairment, and ataxia)
- PDGFRL: red, (unknown)
- STXBP1: green, (monoallelic; Developmental and epileptic encephalopathy 4, MIM# 612164; Rett syndrome) PMID:30842224
- SUCLA2 (succinate-CoA ligase ADP-forming subunit beta): green, (biallelic; Mitochondrial DNA depletion syndrome 5 (encephalomyopathic with or without methylmalonic aciduria), MIM# 612073, MONDO:0012791) PMID:15877282 PMID:17287286
- DTNA: green, (monoallelic; Muscular dystrophy, MONDO:0020121, DTNA-related; Left ventricular noncompaction 1, with or without congenital heart defects, MIM# 604169) PMID:29118297 PMID:11238270
- MKKS (MKKS centrosomal shuttling protein): green, (biallelic; Ciliopathy, MONDO:0005308, MKKS-related; Bardet-Biedl syndrome 6 (MIM#605231)) PMID:10802661 PMID:26900326
- CKAP2L: green, (biallelic; Filippi syndrome, MIM# 272440) PMID:25439729 PMID:33913579
- TRIM37: green, (biallelic; Mulibrey nanism, MIM# 253250) PMID:10888877 PMID:12754710
- KDSR: green, (biallelic; Erythrokeratodermia variabilis et progressiva 4, MIM# 617526; severe thrombocytopaenia) PMID:28774589 PMID:30467204
- CHRNA3: green, (biallelic; Bladder dysfunction, autonomic, with impaired pupillary reflex and secondary CAKUT, MIM# 191800) PMID:31708116
- CHRNA4 (cholinergic receptor nicotinic alpha 4 subunit): green, (monoallelic; Epilepsy, nocturnal frontal lobe, 1, MIM# 600513) PMID:14623738 PMID:23114665
- PDCL3: amber, (biallelic; Megacystis-microcolon) PMID:32621347
- FIG4: green, (biallelic; Yunis-Varon syndrome - MIM#216340; Polymicrogyria with epilepsy MIM# 612691) PMID:23623387 PMID:17572665
- PHACTR1: green, (monoallelic; Epileptic encephalopathy, early infantile, 70, MIM#	618298) PMID:30256902
- DNAJC21: green, (biallelic; Bone marrow failure syndrome 3 - MIM#617052) PMID:29700810 PMID:28062395
- DDC: green, (biallelic; Aromatic L-amino acid decarboxylase deficiency, MIM# 608643) PMID:20505134 PMID:30952622
- USP48: green, (monoallelic; Deafness, autosomal dominant 85, MIM# 620227) PMID:34059922
- CELSR1: green, (both monoallelic and biallelic; Lymphatic malformation 9 (MIM#619319); Neurodevelopmental disorder, MONDO:0700092, CELSR1-related) PMID:26855770 PMID:31215153
- NEXN: green, (both monoallelic and biallelic (but biallelic mutations cause a more severe disease form); Cardiomyopathy, dilated, 2M, autosomal recessive, MIM# 621261; Cardiomyopathy, dilated 1CC - MIM#613122) PMID:33947203 PMID:33949776
- IL6R: green, (biallelic; Recurrent pyogenic infections, cold abscesses; High circulating IL-6 levels) PMID:31235509 PMID:39277818
- FAS: green, (both monoallelic and biallelic (but biallelic mutations cause a more severe disease form); autoimmune lymphoproliferative syndrome MONDO:0017979) PMID:7540117 PMID:7539157
- SGMS1: amber, (biallelic; complex neurodevelopmental disorder MONDO:0100038)
- DPYS: green, (biallelic; Dihydropyrimidinuria, MIM#222748) PMID:9718352 PMID:38199782
- SLC25A10: amber, (biallelic; Intractable epileptic encephalopathy; Mitochondrial DNA depletion syndrome 19, MIM# 618972) PMID:29211846
- FOXC1: green, (monoallelic; Axenfeld-Rieger syndrome, type 3, MIM# 602482) PMID:9792859 PMID:10713890
- NDUFAF5: green, (biallelic; Mitochondrial complex I deficiency, nuclear type 3 MIM#618224) PMID:34797029
- RNF212: red, (biallelic; Recombination rate QTL 1, MIM#612042; Spermatogenic failure 62, MIM# 619673) PMID:18239089 PMID:29277047
- KICS2: green, (biallelic; Intellectual developmental disorder, autosomal recessive 83, MIM# 621100) PMID:39824192
- ABCD4: green, (biallelic; Methylmalonic aciduria and homocystinuria, cblJ type MIM#614857) PMID:22922874 PMID:31113616
- RPIA: green, (biallelic; Ribose 5-phosphate isomerase deficiency, MIM#	608611) PMID:31247379 PMID:14988808
- CEP162: amber, (biallelic; Retinitis pigmentosa MONDO:0019200, CEP162-related) PMID:36862503
- STX11: green, (biallelic; Haemophagocytic lymphohistiocytosis, familial, 4 , MIM#603552) PMID:15703195 PMID:16278825
- IRF6: green, (monoallelic; Popliteal pterygium syndrome 1MIM#119500; van der Woude syndrome MIM#119300) PMID:20301581
- KARS1: green, (biallelic; Leukoencephalopathy with or without deafness (LEPID), MIM#619147; Deafness, autosomal recessive 89, MIM# 613916) PMID:26741492 PMID:31618474
- ISCA2: green, (biallelic; Multiple mitochondrial dysfunctions syndrome 4, MIM# 616370) PMID:25539947 PMID:29297947
- BRCC3: amber, (x-linked; MoyaMoya Disease, syndromic, MONDO:0016820) PMID:21596366 PMID:33868155
- PITPNM3: red, (unknown)
- SNIP1: amber, (biallelic; Psychomotor retardation, epilepsy, and craniofacial dysmorphism, 614501) PMID:22279524 PMID:34570759
- RNU6ATAC: green, (biallelic; Syndromic disease, MONDO:0002254, RNU6ATAC-related) PMID:41808409 PMID:40975062
- NRP1: red, (monoallelic; Hypogonadotropic hypogonadism MONDO:0018555) PMID:34636164 PMID:28334861
- KCNT1: green, (monoallelic; Epilepsy, nocturnal frontal lobe, 5, MIM# 615005; Developmental and epileptic encephalopathy 14 MIM# 614959) PMID:23086397 PMID:23086396
- NEK8: green, (both monoallelic and biallelic; Renal-hepatic-pancreatic dysplasia 2, MIM# 615415; MONDO:0014174) PMID:33131162 PMID:23418306
- LHB: green, (biallelic; Hypogonadotropic hypogonadism 23 with or without anosmia, MIM# 228300)
- DHTKD1: green, (both monoallelic and biallelic; 2-aminoadipic 2-oxoadipic aciduria MONDO:0008774; Charcot-Marie-Tooth disease axonal type 2Q MONDO:0014012)
- RPL9: amber, (monoallelic; Diamond-Blackfan anaemia MONDO:0015253, RPL9-related) PMID:29114930 PMID:20116044
- KNG1: green, (both monoallelic and biallelic; angioedema, hereditary, 6, MONDO:0023660; congenital high-molecular-weight kininogen deficiency, MONDO:0009234) PMID:41634406 PMID:40848077
- MTX2: green, (biallelic; Mandibuloacral dysplasia progeroid syndrome, MIM# 619127; Mandibuloacral dysplasia) PMID:32917887
- SNUPN: green, (biallelic; Muscular dystrophy, limb-girdle, autosomal recessive 29, MIM# 620793)
- PPP2R5C: green, (monoallelic; Houge-Janssens syndrome 4, MIM# 621185) PMID:25972378
- KCNQ5: green, (monoallelic; Mental retardation, autosomal dominant 46, MIM# 617601) PMID:28669405 PMID:30359776
- MTR: green, (biallelic; Homocystinuria-megaloblastic anaemia, cblG complementation type, MIM# 250940) PMID:8968736 PMID:8968737
- MSRB3: green, (biallelic; Deafness, autosomal recessive 74, MIM# 613718) PMID:19650862 PMID:24191262
- TIMM22: amber, (biallelic; Mitochondrial disease, MONDO:0044970, TIMM22-related) PMID:30452684
- KCNJ3: amber, (monoallelic; Epilepsy (MONDO#0005027), KCNJ3-related)
- NSUN2 (NOP2/Sun RNA methyltransferase 2): green, (biallelic; Mental retardation, autosomal recessive 5 - MIM#611091) PMID:22541559 PMID:22541562
- NYX: green, (x-linked; Night blindness, congenital stationary (complete), 1A, X-linked MIM#310500) PMID:11062471 PMID:11062472
- SERPINF2: green, (both monoallelic and biallelic; Alpha-2-plasmin inhibitor deficiency, MIM# 262850) PMID:2572590 PMID:10583218
- VPS33B: green, (biallelic; Arthrogryposis, renal dysfunction, and cholestasis 1 (MIM#208085)) PMID:31240160 PMID:31777725
- KREMEN1: green, (biallelic; Ectodermal dysplasia 13, hair/tooth type MIM#617392) PMID:27049303 PMID:27550540
- RLIM: green, (x-linked; Tonne-Kalscheuer syndrome, MIM# 300978) PMID:29728705 PMID:25735484
- BCL9L: amber, (biallelic; Heterotaxy syndrome, MONDO:0018677, BCL9L-related) PMID:23035047 PMID:8757136
- SPNS2: amber, (biallelic; Deafness, autosomal recessive 115, MIM#	618457) PMID:25356849
- KDM1A: green, (monoallelic; Cleft palate, psychomotor retardation, and distinctive facial features 616728; Multiple myeloma) PMID:29559475 PMID:27094131
- DOHH: green, (biallelic; Neurodevelopmental disorder with microcephaly, cerebral atrophy, and visual impairment, MIM# 620066)
- REPS1: red, (biallelic; Neurodegeneration with brain iron accumulation 7 , MIM# 617916) PMID:29395073 PMID:40788509
- HHAT: green, (biallelic; Nivelon-Nivelon-Mabille syndrome 600092) PMID:24784881 PMID:30912300
- MCM8: green, (biallelic; Premature ovarian failure 10, MIM# 612885) PMID:25437880 PMID:25873734
- AK1: green, (biallelic; Haemolytic anaemia due to adenylate kinase deficiency, MIM# 612631) PMID:2542324 PMID:9432020
- MAGI2: green, (biallelic; Nephrotic syndrome, type 15, MIM# 617609) PMID:27932480 PMID:25108225
- TPM3: green, (both monoallelic and biallelic; CAP myopathy 1, MIM# 609284; Myopathy, congenital, with fiber-type disproportion, MIM# 255310) PMID:26418456 PMID:7704029
- AK9: green, (biallelic; spermatogenic failure MONDO:0004983) PMID:37713809
- LMNB2: green, (monoallelic; {Lipodystrophy, partial, acquired, susceptibility to} 608709; Microcephaly 27, primary, autosomal dominant, MIM# 619180) PMID:16826530 PMID:22768673
- SCN9A: green, (both monoallelic and biallelic; Erythermalgia, primary, MIM# 133020; Insensitivity to pain, congenital, MIM# 243000)
- TOE1: green, (biallelic; Pontocerebellar hypoplasia, type 7, MIM# 614969) PMID:28092684
- WEE2: green, (biallelic; Oocyte maturation defect 5, MIM# 617996) PMID:29606300 PMID:30628060
- NUS1: green, (monoallelic; Intellectual developmental disorder, autosomal dominant 55, with seizures, MIM#	617831) PMID:31656175 PMID:29100083
- CLCN4: green, (x-linked; Raynaud-Claes syndrome, MIM#300114; intellectual disability) PMID:27550844
- SLC9A6: green, (x-linked; Intellectual developmental disorder, X-linked syndromic, Christianson type MIM#300243; Neurodegenerative disorder, X-linked, female-restricted, with parkinsonis) PMID:18342287 PMID:19377476
- ATP6V0A2: green, (biallelic; Cutis laxa, autosomal recessive, type IIA, MIM# 219200; Wrinkly skin syndrome, MIM#278250) PMID:29952037 PMID:22773132
- LMX1B (LIM homeobox transcription factor 1 beta): green, (monoallelic; Nail-patella syndrome (MIM#161200), MONDO:0008061; LMX1B-related nephropathy) PMID:27450397 PMID:32457516
- CATSPER1: green, (biallelic; Spermatogenic failure 7 MIM#612997) PMID:19344877 PMID:25457194
- ACAT1: green, (biallelic; Alpha-methylacetoacetic aciduria, MIM#203750; Beta-ketothiolase deficiency MONDO:0008760)
- COX4I2: red, (biallelic; Exocrine pancreatic insufficiency, dyserythropoietic anemia, and calvarial hyperostosis, MIM#612714) PMID:19268275 PMID:22730437
- THBD: green, (monoallelic; Thrombophilia 12 due to thrombomodulin defect, MIM# 614486) PMID:29500241 PMID:19625716
- MT-TG: green, (mitochondrial; Mitochondrial disease (MONDO:0044970), MT-TG-related) PMID:8079988 PMID:9199564
- MS4A1: amber, (biallelic; Immunodeficiency, common variable, 5, MIM# 613495) PMID:20038800 PMID:23966626
- ZNF513: amber, (biallelic; Retinitis pigmentosa 58 MIM#613617) PMID:20797688
- HINT1: green, (biallelic; Neuromyotonia and axonal neuropathy, autosomal recessive, MIM# 137200; Gamstorp-Wohlfart syndrome, MONDO:0007646) PMID:22961002 PMID:33663550
- SACK1G: green, (biallelic; Hereditary palmoplantar keratoderma, MONDO:0019272, FAM83G-related) PMID:41384122 PMID:39449644
- FGG: green, (both monoallelic and biallelic (but biallelic mutations cause a more severe disease form); congenital fibrinogen deficiency MONDO:0018060) PMID:2713997 PMID:11001902
- PABPC1L: green, (biallelic; Oocyte/zygote/embryo maturation arrest 22, #MIM 621093) PMID:37052235 PMID:37723834
- OTOGL: green, (biallelic; Deafness, autosomal recessive 84B, MIM# 614944) PMID:23122586 PMID:23850727
- ATXN7L3: green, (monoallelic; Harel-Tora neurodevelopmental syndrome, MIM# 621377)
- RMI2: amber, (biallelic; Bloom-like syndrome) PMID:27977684
- IGLL1: green, (biallelic; Agammaglobulinaemia 2, MIM# 613500) PMID:9419212 PMID:25502423
- PPIB: green, (both monoallelic and biallelic; Osteogenesis imperfecta, type IX, MIM# 259440) PMID:19781681 PMID:32392875
- SLC6A5: green, (both monoallelic and biallelic; Hyperekplexia 3, MIM# 614618) PMID:31604777 PMID:30847549
- ADAM22: green, (biallelic; Developmental and epileptic encephalopathy 61 (MIM#617933)) PMID:27066583 PMID:30237576
- NBEAL2: green, (biallelic; Gray platelet syndrome, MIM# 139090) PMID:21765412 PMID:21765411
- SPAG1: green, (biallelic; Ciliary dyskinesia, primary, 28 (MIM#615505)) PMID:32622824 PMID:32502479
- KHDC3L: green, (biallelic; Hydatiform mold recurrent 2, MIM#614293) PMID:23232697 PMID:31847873
- HPGD: green, (biallelic; Hypertrophic osteoarthropathy, primary, autosomal recessive 1 MIM#259100; Cranioosteoarthropathy MIM#259100) PMID:20406614 PMID:32282352
- ASIP: red, (unknown)
- CYP27B1: green, (biallelic; Vitamin D-dependent rickets, type I MIM#264700) PMID:9486994 PMID:9415400
- TUFM: green, (biallelic; Combined oxidative phosphorylation deficiency 4, OMIM #610678; MONDO:0012534) PMID:28132884 PMID:26741492
- SGCB: green, (biallelic; Muscular dystrophy, limb-girdle, autosomal recessive 4 MIM#604286; autosomal recessive limb-girdle muscular dystrophy, MONDO:0015152) PMID:18285821
- ASPA: green, (biallelic; Canavan disease MIM#271900; disorder of amino acid metabolism) PMID:8252036 PMID:8023850
- NDUFV2: green, (biallelic; Mitochondrial complex I deficiency, nuclear type 7 - MIM#618229) PMID:33811136 PMID:34405929
- PSMC2: red, (unknown)
- ZMIZ1: green, (monoallelic; Neurodevelopmental disorder with dysmorphic facies and distal skeletal anomalies; OMIM #618659) PMID:30639322
- AGT: green, (biallelic; Renal tubular dysgenesis, MIM# 267430) PMID:16116425 PMID:34234805
- PFKM: green, (biallelic; Glycogen storage disease VII, MIM# 232800) PMID:2140573 PMID:8444874
- ADCY10: amber, (monoallelic; Hypercalciuria, absorptive, susceptibility to MIM#143870; asthenozoospermia with absorptive hypercalciuria) PMID:31119281
- VPS52: amber, (biallelic; complex neurodevelopmental disorder with or without congenital anomalies MONDO:0100465)
- BMP1: green, (biallelic; Osteogenesis imperfecta, type XIII , MIM#614856) PMID:25402547 PMID:22052668
- KAT8: green, (monoallelic; Intellectual disability; seizures) PMID:31794431
- SIK1: green, (monoallelic; Developmental and epileptic encephalopathy 30, MIM#616341; developmental and epileptic encephalopathy, MONDO#0100062) PMID:25839329 PMID:27966542
- TWNK: green, (both monoallelic and biallelic; Mitochondrial DNA depletion syndrome 7 (hepatocerebral type) 271245; Perrault syndrome 5 616138) PMID:32234020 PMID:18593709
- TBX5: green, (monoallelic; Holt-Oram syndrome, MIM# 142900) PMID:31373354 PMID:10077612
- NDUFAF7: red, (monoallelic; Pathologic myopia) PMID:28837730
- GJB3: green, (monoallelic; Erythrokeratodermia variabilis et progressiva 1, MIM# 133200) PMID:9843209 PMID:10798362
- XPO1: green, (monoallelic; Neurodevelopmental disorder, XPO1-related, MONDO:0700092) PMID:40819229
- SLC14A1: red, (monoallelic; [Blood group, Kidd], MIM#111000) PMID:28065763 PMID:27834480
- GPSM2: green, (biallelic; Chudley-McCullough syndrome, MIM# 604213) PMID:20602914 PMID:22578326
- TIMM44: red, (unknown)
- ORC6: green, (biallelic; Meier-Gorlin syndrome 3, MIM# 613803) PMID:21358632 PMID:22333897
- DDOST (dolichyl-diphosphooligosaccharide--protein glycosyltransferase non-catalytic subunit): green, (biallelic; DDOST-congenital disorder of glycosylation MONDO:0013789; inherited oocyte maturation defect MONDO:0014769) PMID:22305527 PMID:34462534
- DNAI1: green, (biallelic; Ciliary dyskinesia, primary, 1, with or without situs inversus, MIM# 244400) PMID:10577904 PMID:11231901
- NPRL3: green, (monoallelic; Epilepsy, familial focal, with variable foci 3- MIM#617118) PMID:27173016 PMID:26285051
- LIPH: green, (biallelic; Woolly hair, autosomal recessive 2 with or without hypotrichosis, MIM# 604379; Hypotrichosis 7, MIM# 604379)
- GP1BA: green, (both monoallelic and biallelic; Bernard-Soulier syndrome, type A1 (recessive), (MIM#231200), AR (AR BSS); von Willebrand disease, platelet-type, (MIM#177820), AD (VWD)) PMID:24934643
- TRPC4AP: amber, (monoallelic; Thyroid hypoplasia, MONDO:0019861, TRPC4AP-related) PMID:32428920 PMID:26786105
- CYP26C1: green, (biallelic; Focal facial dermal dysplasia 4 MIM#614974) PMID:29263414 PMID:23161670
- FANCL: green, (biallelic; Fanconi anemia, complementation group L, MIM# 614083; MONDO:0013566) PMID:19405097 PMID:25754594
- TBL1XR1: green, (monoallelic; Mental retardation, autosomal dominant 41, MIM# 616944; Pierpont syndrome, MIM# 602342) PMID:26769062 PMID:30365874
- TOR1A: green, (both monoallelic and biallelic; Arthrogryposis multiplex congenita, MIM#618947; Dystonia-1, torsion, MIM#128100) PMID:30244176 PMID:9288096
- FH: green, (both monoallelic and biallelic; hereditary leiomyomatosis and renal cell cancer MONDO:0007888; fumaric aciduria MONDO:0011730) PMID:11865300 PMID:28300276
- ZNF143: amber, (biallelic; Combined methylmalonic acidemia and homocystinuria, cblX like 1, MONDO:0002012, ZNF143-related) PMID:27349184
- RBP4: green, (both monoallelic and biallelic; Microphthalmia, isolated, with coloboma 10 MIM#616428; Retinal dystrophy, iris coloboma, and comedogenic acne syndrome MIM#615147) PMID:25910211 PMID:29178648
- LAMP2: green, (x-linked; Danon disease, MIM# 300257; MONDO:0010281)
- ASXL3: green, (monoallelic; Bainbridge-Ropers syndrome (OMIM # 615485)) PMID:28100473 PMID:27901041
- DECR1: red, (unknown)
- GFM1: green, (biallelic; Combined oxidative phosphorylation deficiency 1 MIM#609060) PMID:31680380 PMID:25852744
- TEX14: green, (biallelic; Spermatogenic failure MONDO:0004983, TEX14-related) PMID:16549803 PMID:40492599
- POU3F3: green, (monoallelic; Snijders Blok-Fisher syndrome MIM#618604) PMID:24550763 PMID:31303265
- PABPC1: green, (monoallelic; Neurodevelopmental disorder, PABPC1-related (MONDO#0700092))
- PEX26: green, (biallelic; Peroxisome biogenesis disorder 7A (Zellweger) - MIM#614872; Peroxisome biogenesis disorder 7B - MIM#614873) PMID:12717447 PMID:15858711
- MFN2: green, (both monoallelic and biallelic; Charcot-Marie-Tooth disease, axonal, type 2A2A 609260; Charcot-Marie-Tooth disease, axonal, type 2A2B, MIM# 617087) PMID:15064763 PMID:15549395
